# pkcmediated

Organism: Homo sapiens
Source: Harmonizome dataset GeneRIF Biological Term Annotations
Set type: biological term
Association: gene-biological term associations from literature-supported statements describing functions of genes
Measurement: association by literature curation

Genes (33):
- AKAP12 (A-kinase anchoring protein 12)
- AKAP8L (A-kinase anchoring protein 8 like)
- AKT1 (AKT serine/threonine kinase 1)
- CCND1 (cyclin D1)
- CEP135 (centrosomal protein 135)
- CREB1 (cAMP responsive element binding protein 1)
- DRD2 (dopamine receptor D2)
- F2 (coagulation factor II, thrombin)
- FOXO3 (forkhead box O3)
- HSPB2 (heat shock protein family B (small) member 2)
- KIR3DL1 (killer cell immunoglobulin like receptor, three Ig domains and long cytoplasmic tail 1)
- LIMK2 (LIM domain kinase 2)
- MTOR (mechanistic target of rapamycin kinase)
- NTS (neurotensin)
- P2RY12 (purinergic receptor P2Y12)
- PIEZO2 (piezo type mechanosensitive ion channel component 2)
- PKD2 (polycystin 2, transient receptor potential cation channel)
- PRKCA (protein kinase C alpha)
- PRKCB (protein kinase C beta)
- PRKCD (protein kinase C delta)
- PRKCE (protein kinase C epsilon)
- PRKCH (protein kinase C eta)
- PRKCQ (protein kinase C theta)
- PRKD1 (protein kinase D1)
- RACK1 (receptor for activated C kinase 1)
- RIT2 (Ras like without CAAX 2)
- SLC24A2 (solute carrier family 24 member 2)
- SLC5A6 (solute carrier family 5 member 6)
- SYT6 (synaptotagmin 6)
- TMPO (thymopoietin)
- TRAF2 (TNF receptor associated factor 2)
- TUBA1A (tubulin alpha 1a)
- VEGFA (vascular endothelial growth factor A)
